USF1 (upstream transcription factor 1)
Homo sapiens, ChEA3 tissue library, prostate

Content: genes co-expressed with the factor in samples of this tissue

Co-expressed genes (300):
PPOX, USP21, FAHD2CP, ZFAND2B, RPL37A, B4GALT3, LMAN2L, AL513523.1, AL513523.2, TMEM115, DOK1, AUP1, FAHD2B, ARPC4, UFC1, PREB, POMGNT2, PCGF1, MRPL55, JTB, VMA22, TMEM81, ARL8A, CCDC71, AAMP,
KLHDC8B, STK25, STK11IP, ZNF513, SNORC, TUSC2, TMEM150A, QARS, MRPS21, TMA7, ERCC3, DPM3, PSMD4, TOMM40L, RP11-694I15.7, ITGB1BP1, SSR2, SLC25A38, SHISA4, ABHD14A, PSMB4, ACTR1B, RPL32, PACC1, ATRAID,
PJVK, TMEM198, FAHD2A, UCN, ZNF672, PARP3, ELP6, NAA80, LYG1, GUK1, ASPRV1, NIT1, VPS72, PRADC1, UBE2E3, CNPPD1, RPIA, ZMYND10, MON1A, CYB561D2, HYAL2, SPR, GJC2, FLAD1, AC093162.5,
BAP1, FCRLB, NRADDP, BRK1, TRAIP, SLAMF1, OXER1, RPS27A, CD247, RP11-111H13.1, MATN3, PTRHD1, NPRL2, C3orf18, CYB5R1, EIPR1, SLC25A20, ABHD14B, DNPEP, DHX30, TMEM9, RFX8, PYCR2, FASLG, CLEC4F,
SNX17, PSEN2, DRC1, NCKIPSD, CYS1, GNPAT, VAX2, NONOP2, MORN2, RPSAP18, RDH14, HTRA2, MFSD2B, MAP10, CLK2, TTC31, KCNK2, PRCC, ATP5ME, LAPTM4A, TUBA5P, TSTD1, COX5B, PI4KB, CATSPERE,
RPS27, WBP1, NLRC4, MKRN2OS, SMYD5, KRTCAP2, ESPNL, TMEM42, CXCR2P1, SLC23A3, MOGS, ZNF692, HMGB1P3, CMTM8, ADGRF3, THAP4, CCDC51, MTARC2, PYGO2, CCR3, SNAP47, SUCLG1, ZNF670, OST4, MRPL53,
TTC13, S100A13, IKBKE, C2orf42, RUSC1, TPRA1, MRPL24, OR2W3, ACVR1C, MZT2B, FAM78B, H3P16, M1AP, XXCOS-LUCA11.5, RUFY4, ZAP70, AC013264.1, AC006011.4, ANKRD53, COLQ, IP6K2, VPS45, EEF1B2, SCAMP3, LOXL3,
WNT9A, EIF2B5, SLC22A16, RNF181, UBE2Q1, TADA1, RP13-512J5.1, PFDN2, ICOS, DEDD, WDR54, DPT, ADIPOR1, SEC13, POMC, RPS7, CCRL2, RPL34, KCNIP3, PMF1, SH3BP5L, FTOP1, IL18RAP, HOXD1, EXOC3,
HYAL1, CRYGS, NDUFAF4P3, PDE6D, KLHDC8A, RNPEP, FAM177B, VAMP8, USP19, CX3CR1, TSNAX-DISC1, MRPL33, LAMTOR4, DUSP23, ATP6V1E2, IMPDH2, MPZ, FMO3, METTL18, COPS9, MRPL9, LBX2, GMPPA, SIX2, AC097359.2,
TTC32, TBX19, TADA3, CCDC12, ATRIP, TNN, METTL25B, OR7E91P, NFU1, C1orf198, ECEL1, RASSF1, RP11-348H3.2, RNF25, AC090958.1, TWF2, RP9, ENSA, ATG4B, RBM45, CD207, SLC5A6, EFHD1, LAMTOR2, CCR5,
TNIP2, MSTO1, XCL1, KLHDC9, RGS18, DMRTC2, FCER1G, GPR55, RP11-724O16.1, PMVK, PPP2R5A, CD8B, AC125232.1, GZMK, SNAPIN, SLC6A1, CD244, C2orf15, IGSF8, C2orf76, C1orf226, MDH1, CIMIP2C, ABCG5, SPINK2,
SHOX2, RP11-456P18.2, ERFE, HDAC11, INO80B, BCS1L, GPX1, MCEE, CFAP184, FCRLA, NDUFS2, RP11-488L18.3, CRELD1, INO80B-WBP1, SCCPDH, BRPF1, INKA1, SNRPG, MSTO2P, SNRPE, CFAP96, OLFML2B, JAGN1, RP11-29H23.6, TMEM37
